Organism: Rattus norvegicus
Source: Gene Ontology annotations
Aspect: biological process
Evidence codes: ISO sequence orthology

Genes annotated directly (1):
- Psmc3 (proteasome 26S subunit, ATPase 3): involved in, ISO

Further genes annotated to more specific terms (21):
- Brd4 (bromodomain containing 4)
- Ccl3 (C-C motif chemokine ligand 3)
- Ccnt1 (cyclin T1)
- Cdk9 (cyclin-dependent kinase 9)
- Chd1 (chromodomain helicase DNA binding protein 1)
- Ctdp1 (CTD phosphatase subunit 1)
- Ep300 (EP300 lysine acetyltransferase)
- Hmga2 (high mobility group AT-hook 2)
- Hmox1 (heme oxygenase 1)
- Hpn (hepsin)
- Inpp5k (inositol polyphosphate-5-phosphatase K)
- Pou2f3 (POU class 2 homeobox 3)
- Rest (RE1-silencing transcription factor)
- Smarca4 (SWI/SNF related BAF chromatin remodeling complex subunit ATPase 4)
- Smarcb1 (SWI/SNF related BAF chromatin remodeling complex subunit B1)
- Snw1 (SNW domain containing 1)
- Sp1 (Sp1 transcription factor)
- Taf11 (TATA-box binding protein associated factor 11)
- Tardbp (TAR DNA binding protein)
- Tfap4 (transcription factor AP-4)
- Zfp639 (zinc finger protein 639)

GO term: host-mediated perturbation of viral transcription
A process in which a host organism alters or subverts viral transcription.
Identifier: GO:0043921
Synonyms: modulation by host of viral transcription; regulation by host of viral transcription; regulation of viral transcription by host
Parent terms: is a host-mediated perturbation of viral process
Child terms with annotated genes: host-mediated suppression of viral transcription (10); host-mediated activation of viral transcription (13)
